Organism: Caenorhabditis elegans
Source: WormEnrichr library GO Molecular Function GeneRIF Predicted zscore
Set type: genes predicted for the term from their co-expression with genes already linked to it

Genes (200):
ast-1, gar-2, F02C12.2, npr-2, F26E4.3, osm-10, unc-46, nhr-158, flp-34, F56F10.2, inpp-1, wdr-54, ift-139, B0222.1, C17H12.10, F43C9.2, lgc-28, mec-3, slo-2, F10E7.9, cutl-15, Y9C2UA.1, ZC132.3, madd-4, mec-10,
srd-27, W02C12.2, capa-1, ugt-56, kvs-2, ins-30, ser-7, xbx-9, lgc-26, daf-7, lgc-58, lron-4, exp-2, frpr-6, lron-6, nlp-50, snet-1, F09E10.7, T06G6.3, C02H6.3, lim-4, npr-18, T27A10.2, ins-3, srh-130,
C12D5.4, tpan-1, nssp-86, nlp-21, nlp-43, sbt-1, lgc-4, oig-8, kcnl-1, pgal-1, lgc-57, nssp-30, del-8, flp-9, nlp-99, tig-2, nssp-6, F09G8.5, lgc-25, srh-15, T09A5.14, lgc-23, nssp-54, kcnl-3, C34B4.3,
Y102A11A.9, cah-2, clh-2, lgc-12, znf-474, tmem-132, R13H4.5, kvs-1, irk-1, F28E10.1, unc-14, abts-3, acr-2, sto-2, flp-27, dhhc-11, nlp-64, irld-40, ZC132.9, gpr-158, lgc-36, mtd-1, K02F2.5, Y6B3B.7, nssp-24,
sol-1, mcp-1, twk-43, C33A12.4, snt-4, F07B10.4, lgc-24, mec-17, cpna-5, pde-4, nlp-17, clec-178, ser-2, R13H7.2, T01C8.3, ZC132.11, ZK470.1, pghm-1, osm-5, unc-86, nssp-58, shk-1, ZC443.4, del-1, K04D7.6,
mec-9, npr-29, mec-7, T09B9.3, ZK54.3, tyra-3, oig-5, tsp-7, sphr-1, twk-17, tag-180, sri-45, nssp-52, F32B4.5, unc-4, odr-2, C15C7.4, klp-13, F42E11.3, acr-12, T10G3.8, glr-5, sre-23, F44G4.7, srh-29,
nrx-1, bbs-8, cof-2, srw-10, flp-15, lurp-4, unc-30, ntc-1, pyt-1, unc-25, C13G3.1, gbb-2, mec-2, T06E4.7, gcy-8, kcnl-4, F57C7.4, Y106G6G.2, zig-2, apt-9, degt-1, lron-5, npr-16, lite-1, flp-5,
cmk-1, ZK418.10, glr-1, C01C4.2, srsy-2, rgs-3, snn-1, K09E4.4, F23D12.3, lgc-38, ins-22, mec-18, unc-122, ilys-4, cka-2, C02B8.3, H10D18.1, rbf-1, AH9.6, E04F6.10, tbc-18, sra-12, pdf-1, Y73F8A.5, lntl-1

Set: amino acid transmembrane transporter activity (GO:0015171)
